negative regulation of bone remodeling
Mus musculus, Gene Ontology annotations

Any process that stops, prevents, or reduces the frequency, rate or extent of bone remodeling.

Identifier: GO:0046851
Synonyms: down regulation of bone remodeling; down-regulation of bone remodeling; downregulation of bone remodeling; negative regulation of bone remodelling
Parent terms: is a negative regulation of tissue remodeling; is a regulation of bone remodeling
Regulates: negatively regulates bone remodeling
Child terms with annotated genes: negative regulation of bone resorption (22)
Aspect: biological process
Evidence codes: IEA electronic annotation; ISO sequence orthology

Genes annotated directly (2):
- Grem1 (gremlin 1, DAN family BMP antagonist): involved in, IEA; ISO
- Sfrp1 (secreted frizzled-related protein 1): involved in, IEA; ISO

Further genes annotated to more specific terms (22):
Calca, Cartpt, Cd38, Ceacam1, Cldn18, Csk, Cyp19a1, Dusp18, Fshr, Gpr137, Gpr137b, Hamp, Iapp, Il6, Inpp5d, Kiss1, Kiss1r, P2rx7, Tmem119, Tnfrsf11b, Ubash3b, Vegfa
